GO term: regulation of cell growth
Species: Dictyostelium discoideum
Database: Gene Ontology annotations
Description: Any process that modulates the frequency, rate, extent or direction of cell growth.
Identifier: GO:0001558
Parent terms: is a regulation of growth; is a regulation of cellular component organization
Regulates: regulates cell growth
Child terms with annotated genes: positive regulation of cell growth (1); negative regulation of cell growth (2)
Aspect: biological process
Evidence codes: IMP mutant phenotype

Genes annotated directly (1):
- rasC (Ras GTPase): acts upstream of or within, IMP PMID:15878331

Further genes annotated to more specific terms (3):
- crlA (G-protein-coupled receptor family protein)
- gpaI (G-protein subunit alpha 9)
- raptor (HEAT repeat-containing protein)
